Organism: Homo sapiens
Source: Alliance of Genome Resources disease annotations
Evidence codes: IAGP association of genotype and phenotype

Associated genes (1):
- SAMD12 (sterile alpha motif domain containing 12): implicated, IAGP

Disease: familial adult myoclonic epilepsy 1
A familial adult myoclonic epilepsy that has material basis in a heterozygous 5-bp repeat expansion in the SAMD12 gene on chromosome 8q24.11-q24.12.
Identifier: DOID:0111690
Synonyms: BAFME1; benign adult familial myoclonic epilepsy 1; benign adult familial myoclonic epilepsy, type 1; FAME1; familial cortical myoclonic tremor and epilepsy 1; familial cortical myoclonic tremor with epilepsy
Parent terms: is a autosomal dominant disease; is a familial adult myoclonic epilepsy
